Set: mitochondrion morphogenesis (GO:0070584)
Species: Drosophila melanogaster
Database: FlyEnrichr library GO Biological Process GeneRIF Predicted zscore
Set type: genes predicted for the term from their co-expression with genes already linked to it

Genes (93):
- Acam (Androcam)
- Afti (Aftiphilin)
- ana1 (anastral spindle 1)
- ATP7 (ATP7)
- bb8 (big bubble 8)
- betaTub85D (beta-Tubulin at 85D)
- bru1 (bruno 1)
- capu (cappuccino)
- Cdc7 (Cdc7 kinase)
- Cdlc2 (Cytoplasmic dynein light chain 2)
- CG10298 (uncharacterized protein)
- CG14740 (uncharacterized protein)
- CG33791 (uncharacterized protein)
- chb (chromosome bows)
- CLIP-190 (Cytoplasmic linker protein 190)
- Clk (Clock)
- cmb (combover)
- Cnot4 (CCR4-NOT transcription complex subunit 4)
- CSN1a (COP9 signalosome subunit 1a)
- Cul3 (Cullin 3)
- cup (cup)
- CYLD (Cylindromatosis)
- didum (dilute class unconventional myosin)
- Duba (Deubiquitinating enzyme A)
- eIF4E3 (eukaryotic translation initiation factor 4E3)
- Erk7 (Extracellularly regulated kinase 7)
- exu (exuperantia)
- fab1 (fab1 kinase)
- Fancm (Fanconi anemia group M helicase)
- Gem3 (Gemin 3)
- gish (gilgamesh)
- hmw (hemingway)
- Hsp60C (Heat shock protein 60C)
- HtrA2 (HTRA2-related serine protease)
- jar (jaguar)
- Kap-alpha1 (karyopherin alpha1)
- kat-60L1 (katanin p60-like 1)
- kermit (kermit)
- Klp59C (Kinesin-like protein at 59C)
- Klp59D (Kinesin-like protein at 59D)
- knon (knotted onions)
- lilli (lilliputian)
- Lkb1 (Lkb1 kinase)
- lobo (lost boys)
- loqs (loquacious)
- MAN1 (MAN1)
- MCPH1 (Microcephalin)
- mei-S332 (meiotic from via Salaria 332)
- mib2 (mind bomb 2)
- mil (milkah)
- Miro (Mitochondrial Rho)
- mlt (mulet)
- Mpc1 (Mitochondrial pyruvate carrier)
- Mst77F (Male-specific transcript 77F)
- Nf1 (Neurofibromin 1)
- Ntf-2r (Nuclear transport factor-2-related)
- orb (oo18 RNA-binding protein)
- orb2 (orb2)
- Pcyt2 (Phosphocholine cytidylyltransferase 2)
- Pdk1 (Phosphoinositide-dependent kinase 1)
- Pen (Pendulin)
- Pi4KIIalpha (Phosphatidylinositol 4-kinase II alpha)
- Pkd2 (Polycystic kidney disease 2)
- Prosalpha4T1 (Proteasome alpha4 subunit, Testis-specific 1)
- Prosalpha6T (Proteasome alpha6 subunit, Testis-specific)
- ProtB (Protamine B)
- Rhau (RHAU helicase)
- RhoGEF3 (Rho guanine nucleotide exchange factor 3)
- Root (Rootletin)
- Rtf1 (Rtf1)
- sls (sallimus)
- Snp (Snipper)
- spir (spire)
- Srpk79D (Serine-arginine protein kinase at 79D)
- Strip (Striatin interacting protein)
- sws (swiss cheese)
- tant (tantalus)
- tilB (touch insensitive larva B)
- tio (tiptop)
- toc (toucan)
- Topors (Topoisomerase I-interacting protein)
- twin (twin)
- Ube3a (Ubiquitin protein ligase E3A)
- Ubi-p63E (Ubiquitin-63E)
- Ucp4C (Uncoupling protein 4C)
- Usp47 (Ubiquitin specific protease 47)
- Usp7 (Ubiquitin-specific protease 7)
- vis (vismay)
- Vps8 (Vacuolar protein sorting 8)
- wash (washout)
- Wdr62 (WD repeat domain 62)
- Wee1 (Wee1 kinase)
- yuri (yuri gagarin)
